# PMC7291745-12967 2020 2407 MOESM2 ESM.xlsx-Table S1D CCF Pairs-Locus PITX1

Organism: Homo sapiens
Source: Enrichr library Rummagene transcription factors
Set type: gene sets mined from supplementary tables of open-access papers
Resource: https://rummagene.com/

Genes (1504):
AAAS, AADAT, AASS, ABAT, ABCA13, ABCA3, ABCA4, ABCA8, ABCB1, ABCB5, ABCC12, ABCC5, ABCC8, ABCD2, ABCE1, ABCF1, ABCF2, ABCF2-H2BK1, ABCG2, ABHD16A, ACAN, ACER3, ACRBP, ACRV1, ACSS3,
ACTBL2, ACTR2, ACTR6, ACYP1, ADAM2, ADAM22, ADAM9, ADAMTS1, ADAMTS12, ADAMTS14, ADAMTS17, ADAMTS20, ADAMTS3, ADAMTS9, ADARB1, ADCY1, ADCY10, ADCY8, ADGRD1, ADGRE1, ADGRE2, ADGRE5, ADGRF5, ADGRG7, ADGRL1,
ADGRL2, ADGRL3, ADNP, ADRA1A, ADRB1, AFF4, AGAP2, AGPAT1, AGPAT3, AGTPBP1, AHCY, AICDA, AJUBA, AKAP12, AKAP13, AKAP6, AKR1C1, AKR1C2, AKR1C3, AKR1C4, ALDH1L2, ALLC, ALOX15B, ALX4, AMER3,
AMIGO2, AMN1, AMPH, AMY1A, AMY1B, AMY1C, AMY2A, AMY2B, ANAPC1, ANGPTL1, ANK2, ANKHD1, ANKHD1-EIF4EBP3, ANKMY2, ANKRD1, ANKRD26, ANKRD34B, ANKRD35, ANKRD7, ANKS1B, ANO2, ANO4, ANO7, ANP32E, APC,
APH1B, APLP1, APOB, AQP3, ARC, ARCN1, ARHGAP10, ARHGAP12, ARHGAP15, ARHGAP35, ARHGAP9, ARHGEF11, ARHGEF25, ARMC2, ARMH3, ARNT, ARPIN, ARPP21, AS3MT, ASAP1, ASB10, ASB5, ASCC1, ASPH, ASPM,
ASTN1, ASXL2, ATG13, ATL1, ATM, ATP10A, ATP10B, ATP11B, ATP13A5, ATP1A2, ATP2A2, ATP2B1, ATP6V0D1, ATP8A2, ATR, ATRN, AVL9, AXDND1, B3GALNT1, B3GNT5, B3GNT9, BAG6, BBS12, BBS7, BCAM,
BCAS3, BCL9, BECN1, BFSP2, BHLHE40, BICC1, BIRC6, BLMH, BLTP3A, BMI1, BMP3, BMP7, BMPER, BNC2, BPIFB1, BRCA2, BTAF1, BUB1B, C1QTNF3, C1QTNF9, C1QTNF9B, C5, C9, CACNA1C, CACNA1I,
CACNA2D1, CACNA2D3, CACNG3, CACNG7, CADPS2, CALD1, CALHM6, CAMK1, CAMSAP2, CAMTA1, CARD6, CARMIL1, CASC3, CASP1, CATSPER4, CAV1, CBFA2T3, CBLN2, CC2D2A, CC2D2B, CCDC121, CCDC15, CCDC180, CCDC181, CCDC73,
CCDC83, CCN4, CCR3, CCT3, CD180, CD2, CD22, CD300E, CD33, CD5L, CD96, CDC14B, CDC14C, CDC25B, CDC27, CDC73, CDCA2, CDH10, CDH11, CDH12, CDH16, CDH2, CDH20, CDH24, CDH8,
CDH9, CDK1, CDK17, CDK4, CDK5RAP2, CEACAM1, CEACAM5, CEACAM6, CEACAM7, CELF4, CEMIP, CENPC, CEP170, CEP250, CEP350, CEP57, CEP70, CEP78, CFAP206, CFAP20DC, CFAP251, CFAP299, CFAP46, CFAP54, CFAP58,
CFAP70, CFHR1, CFHR2, CH25H, CHD4, CHD9, CHIT1, CHL1, CHMP1A, CHMP2B, CHRNA4, CHRNA6, CHST13, CHUK, CILP2, CKM, CLCA1, CLEC14A, CLEC16A, CLEC2D, CLEC4D, CLN5, CLNS1A, CMTM2, CMYA5,
CNBD1, CNDP1, CNGA4, CNGB1, CNNM1, CNPY2, CNRIP1, CNTN1, CNTN4, CNTN5, CNTNAP4, CNTRL, COBLL1, COL10A1, COL11A1, COL11A2, COL15A1, COL1A2, COL4A1, COL4A4, COL5A1, COMMD3-BMI1, COPG1, COPS3, COX15,
COX5B, CPA2, CPA5, CPA6, CPB2, CPED1, CPN2, CPNE1, CPNE2, CPNE8, CR1, CR1L, CR2, CRADD, CREBBP, CRISPLD1, CRTAC1, CRTAP, CRY1, CSE1L, CSMD1, CSMD3, CSPG4, CSPP1, CST11,
CTAGE1, CTAGE15, CTAGE4, CTAGE6, CTAGE8, CTAGE9, CTC1, CTNNA3, CTU1, CUBN, CUL5, CUL9, CUX1, CUX2, CUZD1, CXCR2, CYP19A1, CYP2C18, CYP2C19, CYP2C9, CYP4X1, CYP8B1, CYSTM1, CYTH3, DAAM2,
DCBLD2, DCDC2, DCHS1, DCHS2, DCLK1, DCSTAMP, DCTN1, DCXR, DDX10, DDX11, DDX11L8, DDX12P, DDX42, DDX50, DENND2A, DENND2D, DENND4A, DENND4C, DENND5A, DGKB, DHX57, DICER1, DIO1, DISC1, DISP1,
DKK2, DLGAP2, DMAC2, DMC1, DNAAF8, DNAAF9, DNAH1, DNAH11, DNAH2, DNAH5, DNAH7, DNAH8, DNAH9, DNAJB11, DNAJC21, DNAJC28, DNAJC5B, DNHD1, DOCK2, DPF2, DPY19L1, DRC11, DRD1, DSC3, DSEL,
DSG2, DSP, DSPP, DST, DSTN, DSTYK, DTX3L, DUOX2, DUSP22, DYNC2H1, DYRK2, DYSF, EDEM1, EDIL3, EDN3, EDRF1, EEF1A1, EEF1A1P5, EFCAB5, EGFLAM, EHD1, EIF2D, EIF3I, EIF5B, ELP2,
EMC4, EMILIN3, EML5, EMSY, ENPP1, ENTPD2, ENTREP1, EPB41L1, EPHA3, EPHA6, EPHA7, EPO, EPS8L3, ERBB2, ERCC6, ERG, ERI1, ERICH6, ERO1B, ESCO2, ESR2, ESRP1, ESRRG, ESYT1, ETS2,
EVC2, EXOC2, EZH2, F13A1, F13B, F5, FABP3, FAM13B, FAM167A, FAM170A, FAM204A, FAM20A, FAM234B, FAM43A, FAM50B, FAS, FASLG, FASTK, FASTKD4, FASTKD5, FAT1, FAT2, FAT3, FAT4, FBN1,
FBP1, FBP2, FCER1A, FCGR3A, FCGR3B, FCN1, FCN2, FCRL3, FCRL5, FDPS, FER, FEZF2, FHOD3, FICD, FKBP15, FKBP6, FKBP7, FLI1, FLRT3, FLT3, FLT3LG, FOXF2, FOXK1, FOXN4, FOXO1,
FRAS1, FREM2, FRMD3, FRMD4A, FRMPD1, FSHR, FSIP2, GAB1, GABRA5, GABRA6, GABRR1, GARNL3, GAS2L3, GCC2, GCH1, GCM1, GCN1, GDF2, GDF9, GEMIN5, GFRA1, GGCT, GGT1, GGT2P, GGT3P,
GGTLC1, GGTLC2, GGTLC3, GIPC3, GJA1, GLI2, GMPPB, GOLGA4, GOLGA5, GON4L, GPC5, GPR139, GPR149, GPR156, GPR161, GPR17, GPR84, GRAMD1C, GRB10, GRIN2A, GRIP1, GRK3, GRM6, GRM7, GRM8,
GRPEL2, GSK3B, GTPBP4, GUCY1A1, GUCY2C, GYS2, H2BC5, HABP2, HAL, HAS2, HCAR2, HCAR3, HDLBP, HEBP2, HELB, HEMGN, HERC6, HEXA, HEXB, HFM1, HGFAC, HHIPL2, HINFP, HIPK3, HLA-DMA,
HM13, HMCN1, HMGCLL1, HMGCS1, HOOK3, HOXA3, HR, HS6ST1, HSD17B13, HSPA12A, HSPH1, HTR1F, HTR6, HTRA3, HTRA4, HTT, HYDIN, IBTK, ICA1L, ICE1, IFNB1, IFT80, IGFBP3, IGSF10, IGSF6,
IL11RA, IL12B, IL17RC, IL18RAP, IL20RA, IL2RB, IL31RA, IMMP2L, IMPG2, INCA1, INPP5D, INTS1, IPO8, IQCE, IQCJ-SCHIP1, IQGAP2, IRAK4, ISLR2, IST1, ITGB1, ITGB4, ITIH3, ITPR1, ITPRIPL2, ITSN1,
JKAMP, JMJD1C, JPH4, JRKL, KANSL1L, KAT2B, KATNIP, KBTBD2, KCNC1, KCNC2, KCNC3, KCND2, KCNH6, KCNH7, KCNH8, KCNJ6, KCNK1, KCNK6, KCNMA1, KCNN4, KCNQ5, KCNT2, KCTD21, KCTD4, KDM4D,
KDM4E, KDM4F, KIAA0513, KIAA0825, KIAA1191, KIAA1217, KIAA1755, KIAA1958, KIF11, KIF13A, KIF16B, KIF20B, KIF27, KIF2B, KIF5A, KIF9, KLF10, KLHL1, KLHL22, KLK7, KMO, KRABD3, KRAS, KRT20, KRT40,
KRT6A, KRT6B, KRT6C, KRT79, KRT80, KRTAP19-1, KRTAP24-1, KRTAP9-2, KRTAP9-3, KRTAP9-4, KRTAP9-6, KRTAP9-7, KRTAP9-8, KRTAP9-9, LAMA2, LAMA5, LARS2, LATS1, LAYN, LCE3A, LCE3B, LCE3C, LCE3D, LCE3E, LCLAT1,
LCMT1, LCOR, LDHAL6A, LDHAL6B, LENG9, LGI2, LHX3, LHX8, LIN9, LIPE, LIPN, LMNTD1, LMTK3, LMX1A, LONRF2, LOXL4, LRFN5, LRP2, LRRC1, LRRC37A, LRRC37A2, LRRC37A3, LRRC37B, LRRC47, LRRC52,
LRRC66, LRRN3, LRTM1, LTA4H, LUZP2, LVRN, MAGI2, MAK, MAML3, MAN1A1, MAN2A1, MANSC1, MAP1A, MAP2K4, MAP3K5, MAP4K5, MAPK10, MARCKS, MAST1, MAST4, MCM5, MCM8, MCOLN1, MDGA2, MED8,
MEF2A, MEIOC, MEX3A, MFNG, MFSD6, MGA, MIA2, MKI67, MLIP, MLLT6, MMP15, MMP16, MMP7, MON2, MOS, MOV10L1, MPRIP, MR1, MROH2B, MRPL46, MS4A6A, MS4A6E, MSH4, MSX1, MT1X,
MT2A, MTBP, MTCL2, MTCL3, MTDH, MTMR10, MTR, MTREX, MTRF1L, MUC16, MUC4, MUC5B, MX1, MX2, MYADM, MYCBPAP, MYH13, MYLK2, MYO10, MYO16, MYO18B, MYO1H, MYO3A, MYOT, MYPN,
NAA38, NAV1, NAV3, NBAS, NBEA, NCAM1, NCCRP1, NCKAP5, NCOA3, NDNF, NDUFAF5, NDUFAF6, NEB, NEBL, NEDD9, NEK10, NES, NFKB2, NFKBIL1, NFKBIZ, NGDN, NIBAN2, NLGN1, NLRP3, NLRP5,
NLRP6, NMUR2, NOC3L, NOL11, NOL4, NOL4L, NOL6, NOS3, NOTCH1, NOTCH4, NPAT, NPR3, NPTX1, NR3C2, NRSN1, NRXN1, NRXN3, NTAQ1, NTN1, NUDT1, NUFIP1, NUGGC, NUP133, NUP188, NUP205,
NUP214, NUP98, NWD1, NXN, NXNL2, NXPE3, OBSCN, ODAD4, ODF2, OLFM1, OLFM2, OLIG3, ONECUT2, OR10V1, OR12D3, OR13C3, OR2AK2, OR2K2, OR2L2, OR2L3, OR2L5, OR2L8, OR4C11, OR51A7, OR51I1,
OR5AR1, OR5K1, OR5K2, OR5L1, OR5L2, OR6Y1, OR8U8, OR9K2, OTOF, OTOGL, OTOP2, OTULIN, P2RY6, PACC1, PACRG, PAF1, PAPPA, PAPSS2, PARP4, PATE2, PAX6, PAXBP1, PAXX, PBK, PCDH9,
PCDHAC2, PCDHB10, PCDHB3, PCDHB7, PCDHB9, PCDHGC5, PCGF5, PCLO, PCSK2, PCSK7, PDGFRA, PDHA2, PDLIM1, PDS5B, PDZRN4, PGAP1, PGK2, PGLYRP2, PHAF1, PHF20, PHF21B, PHRF1, PIAS1, PIEZO2, PIGO,
PIK3R1, PIK3R5, PIKFYVE, PIP4P1, PIP5K1A, PITPNB, PIWIL1, PJVK, PKD1L1, PKD2L2, PKHD1L1, PKLR, PLAT, PLAU, PLCG2, PLCZ1, PLD1, PLEKHF1, PLEKHF2, PLEKHG1, PLEKHG5, PLEKHO2, PLS1, PLXNC1, PM20D1,
PML, PNLIPRP2, POC5, PODNL1, POLE, POM121, POM121B, POM121C, POP1, POPDC3, POU4F1, PPARD, PPFIA1, PPIG, PPME1, PPP1R21, PPP2R3A, PPP4C, PPT2, PRC1, PRDM10, PRDM5, PRDX3, PRELID3A, PRICKLE1,
PRKAR2B, PRKCD, PRKCH, PROP1, PROX1, PRP4K, PRPF18, PRPF40B, PRPH2, PRR27, PRRC2C, PRSS12, PRSS35, PRSS55, PRTG, PRXL2A, PSG1, PSG3, PSG4, PSG6, PSG7, PSG8, PSG9, PSMA2, PSMB1,
PSMD2, PSMD4, PSME1, PSME3IP1, PTBP2, PTCD2, PTK2, PTPN1, PTPN12, PTPN4, PTPN7, PTPRB, PTPRJ, PTPRN, PTPRO, PTPRR, PTPRZ1, PTX3, PUS7L, PXDN, QPCT, QRFPR, QRSL1, R3HCC1L, RAB11A,
RAB11FIP3, RAB37, RAB3C, RAB3GAP2, RAC3, RAD1, RALA, RALGAPB, RALGDS, RAPGEF4, RASA1, RASA2, RASSF3, RAVER1, RB1, RBAK, RBBP4, RBM26, RBM27, RBM43, RBMS1, RBMS3, RCL1, RDH10, REG1A,
REG1B, REN, RERE, RET, REXO1, RFPL1, RFPL2, RFPL3, RFPL4A, RFPL4AL1, RFWD3, RFX3, RFX4, RGS16, RGS22, RGS5, RGS7, RGS7BP, RHOT1, RIC1, RICTOR, RIMBP2, RIOK1, RMND1, RMP64,
RNASE11, RNF123, RNF133, RNF144B, RNF167, RNF168, RNF17, RNF214, RNF24, RNF25, RNF34, RNLS, ROPN1, ROPN1B, ROS1, RP1, RPAIN, RPAP2, RPL10L, RPN2, RPP25L, RRM2, RRP1B, RSL1D1, RSPH6A,
RTL6, RUFY3, RUNDC3B, RUNX1T1, RXFP1, RXRG, RYR1, RYR3, SACS, SAMD13, SAMD15, SARS2, SBF1, SCAF1, SCAF11, SCAF4, SCAMP3, SCARA3, SCIN, SCN10A, SCN3A, SCN3B, SCN4A, SCN5A, SCN7A,
SCN8A, SCNN1A, SDAD1, SDK1, SEC14L1, SEC14L3, SEC16A, SEC23IP, SEC24B, SEC61A2, SEC62, SECISBP2L, SEL1L3, SELP, SEMA3D, SEMA6C, SEMG1, SEMG2, SERINC3, SERPINA6, SETX, SH2D2A, SH3PXD2B, SHB, SHISA2,
SHKBP1, SHOX2, SIGLEC1, SIGLEC10, SIGLEC11, SIGLEC16, SIGLEC24P, SIGLEC6, SIGLECL1, SIPA1L3, SIRT1, SIX4, SLC10A2, SLC12A5, SLC15A1, SLC16A8, SLC16A9, SLC17A4, SLC17A8, SLC18A3, SLC22A10, SLC22A25, SLC22A9, SLC24A5, SLC25A2,
SLC25A23, SLC26A3, SLC2A1, SLC30A8, SLC32A1, SLC41A2, SLC43A2, SLC44A3, SLC4A5, SLC4A8, SLC5A7, SLC6A13, SLC6A18, SLC6A5, SLC7A13, SLC7A9, SLC9A4, SLC9B2, SLCO1B1, SLCO1B3, SLCO1B7, SLCO3A1, SLCO4C1, SLCO5A1, SLCO6A1,
SLIT2, SLIT3, SLITRK1, SLITRK5, SLX4, SMAD4, SMAGP, SMCO1, SMG7, SMYD2, SNED1, SNRPN, SNURF, SON, SORCS1, SORCS3, SOX17, SP140, SP140L, SPAG1, SPAG17, SPAM1, SPATA17, SPATA31D1, SPATA6,
SPEF2, SPG11, SPINK5, SPP1, SPPL2A, SPSB1, SPTBN4, SPTY2D1, SPZ1, SRD5A2, SRGAP1, SRGAP3, SRGN, SRP72, SRPRA, SRRM4, SSPN, ST8SIA1, STAC, STMN3, STON2, STRIP2, STX11, STX1A, STXBP5L,
STXBP6, SULT6B1, SUPT6H, SYCE1, SYCP1, SYNE1, SYNPR, SYT10, SYT15, SYT15B, SYT17, SYTL3, TAAR1, TACO1, TANK, TAS2R10, TASOR, TASOR2, TBC1D9, TBCE, TBX3, TBX5, TCERG1L, TCHH, TCHHL1,
TEC, TENM2, TENM4, TET1, TEX15, TEX26, TFAP2A, TFB1M, TGFB2, THOC6, THSD7A, TIAL1, TIAM1, TIMM21, TJP1, TLE4, TLR4, TLX3, TM6SF2, TMCC1, TMCC2, TMCO6, TMEM128, TMEM14B, TMEM14C,
TMEM14DP, TMEM14EP, TMEM169, TMEM243, TMEM61, TMEM62, TMEM63C, TMPRSS11D, TMPRSS13, TMPRSS15, TMTC1, TNFRSF1A, TNXA, TNXB, TOGARAM1, TOMM70, TOP2B, TP53, TP53BP2, TPD52L1, TPR, TPTE, TPTE2, TRA2A, TRA2B,
TRAM1L1, TRAPPC12, TRIM13, TRIM28, TRIM29, TRIM41, TRIM67, TRIM72, TRIM9, TRIO, TRIOBP, TRIP11, TRMT5, TRPA1, TRPC1, TRPC4, TRPM6, TRPS1, TRPV1, TRPV4, TSHZ3, TSLP, TSPAN32, TSSK4, TTC23L,
TTC32, TTC7B, TTLL2, TTN, TUB, TUBB1, TUBGCP2, TUBGCP3, TUBGCP5, TULP1, TWIST2, TXK, TXNDC11, TYRO3, U2SURP, UACA, UBAP2, UBC, UBE2H, UBE2O, UBE4B, UBXN1, UBXN11, UNC13D, UNC45A,
UNC45B, UNC5C, USB1, USF3, USH2A, USO1, USP10, USP24, USP25, USP34, USP43, USP44, USP53, UTP3, UTRN, UTS2B, VCAN, VIRMA, VMP1, VPS13A, VPS18, VPS33A, VPS50, VWA3A, VWA3B,
VWA8, VWC2, WAC, WASF1, WASHC2A, WASHC2C, WDR37, WDR45B, WDR70, WDR86, WDR93, WFDC8, WNK1, WNT5B, XIRP1, XIRP2, XPOT, YTHDC2, YY1AP1, ZAN, ZBTB11, ZBTB5, ZC3H12C, ZC3H15, ZCCHC4,
ZCCHC7, ZDBF2, ZDHHC5, ZEB1, ZFAND3, ZFC3H1, ZFHX3, ZFHX4, ZFP28, ZFP36, ZFP42, ZFP90, ZFYVE1, ZFYVE16, ZFYVE26, ZHX1, ZHX3, ZKSCAN7, ZNF107, ZNF112, ZNF117, ZNF121, ZNF160, ZNF180, ZNF208,
ZNF23, ZNF235, ZNF236, ZNF248, ZNF25, ZNF286A, ZNF286B, ZNF292, ZNF347, ZNF471, ZNF473, ZNF486, ZNF490, ZNF506, ZNF512B, ZNF518A, ZNF536, ZNF585A, ZNF585B, ZNF592, ZNF595, ZNF606, ZNF609, ZNF652, ZNF664,
ZNF665, ZNF667, ZNF679, ZNF708, ZNF716, ZNF718, ZNF722, ZNF726, ZNF728, ZNF729, ZNF732, ZNF735, ZNF780A, ZNF780B, ZNF790, ZNF791, ZNF804A, ZNF846, ZNF852, ZNF880, ZNF90, ZNF91, ZNF99, ZNG1A, ZNG1B,
ZNG1C, ZNG1E, ZNG1F, ZNRF4

Study: PMC7291745
